Organism: Mus musculus
Source: Gene Ontology annotations
Aspect: biological process
Evidence codes: IBA biological aspect of ancestor; IEA electronic annotation; IMP mutant phenotype; ISO sequence orthology

Genes annotated directly (5):
- Edn1 (endothelin 1): involved in, IBA; IEA; ISO
- Edn2 (endothelin 2): involved in, IBA; IEA; ISO
- Edn3 (endothelin 3): involved in, IBA; IEA; ISO
- Nos3 (nitric oxide synthase 3, endothelial cell): involved in, IEA; ISO
- Rhoa (ras homolog family member A): acts upstream of or within, IMP PMID:24335996

Further genes annotated to more specific terms (1):
Ece1

GO term: regulation of systemic arterial blood pressure by endothelin
The process in which endothelin modulates the force with which blood passes through the circulatory system. Endothelin is a hormone that is released by the endothelium, and it is a vasoconstrictor.
Identifier: GO:0003100
Parent terms: is a regulation of systemic arterial blood pressure by hormone
Child terms with annotated genes: endothelin maturation (1)
